Gene set: PF 06263507
Species: Homo sapiens
Database: Enrichr library DGIdb Drug Targets 2024
Set type: protein targets of a drug or compound
Resource: https://dgidb.org/

Genes (15):
TPBG, TUBA1B, TUBA1C, TUBA3C, TUBA3E, TUBA4A, TUBB, TUBB1, TUBB2A, TUBB2B, TUBB3, TUBB4A, TUBB4B, TUBB6, TUBB8
